Organism: Homo sapiens
Source: GenCC gene-disease validity submissions

Genes (1):
- SLC5A6 (solute carrier family 5 member 6): strong (autosomal recessive, PanelApp Australia) PMID:27904971 PMID:31754459

Disease: peripheral motor neuropathy, childhood-onset, biotin-responsive
Identifier: MONDO:0859255
